Organism: Macaca mulatta
Source: Gene Ontology annotations
Aspect: biological process
Evidence codes: IBA biological aspect of ancestor; IEA electronic annotation; ISS sequence or structural similarity

Genes annotated directly (5):
- BGLAP: involved in, IEA; IBA
- EPYC (epiphycan): involved in, IBA
- OGN (osteoglycin): involved in, IBA
- OPTC (opticin): involved in, IBA
- SULF1 (sulfatase 1): involved in, ISS; IEA

Genes annotated directly: involved in, IEA (22):
BMP2, BMP6, BMPR1B, CCN4, FGF8, GJA1, LOC694289, LRP5, MAP2K6, MAP3K7, MAPK11, MYOC, P3H1, PLS3, PPIB, RARG, RPL13, SH3PXD2A, SH3PXD2B, SLC10A7, SULF2, WNT1

Further genes annotated to more specific terms (47):
- ACTN3 (actinin alpha 3)
- ADAMTS12 (ADAM metallopeptidase with thrombospondin type 1 motif 12)
- ANXA2 (annexin A2)
- ATF2 (activating transcription factor 2)
- ATP6AP1 (ATPase H+ transporting accessory protein 1)
- BMP4
- BMPR2
- CCDC154 (coiled-coil domain containing 154)
- CER1 (cerberus 1, DAN family BMP antagonist)
- COL13A1 (collagen type XIII alpha 1 chain)
- CYP26B1 (cytochrome P450 family 26 subfamily B member 1)
- DLX5 (distal-less homeobox 5)
- EVC (EvC ciliary complex subunit 1)
- FGFR3 (fibroblast growth factor receptor 3)
- FOXC1 (forkhead box C1)
- FOXP1 (forkhead box P1)
- FREM1 (FRAS1 related extracellular matrix 1)
- IFITM5 (interferon induced transmembrane protein 5)
- IGF1 (insulin like growth factor 1)
- INPPL1 (inositol polyphosphate phosphatase like 1)
- LEP (leptin)
- LEPR (leptin receptor)
- LRRC17 (leucine rich repeat containing 17)
- LTF (lactotransferrin)
- MEGF8 (multiple EGF like domains 8)
- MMP13 (matrix metallopeptidase 13)
- NEUROG1 (neurogenin 1)
- NPPC (natriuretic peptide C)
- NPR2 (natriuretic peptide receptor 2)
- OSTN (osteocrin)
- P2RX5 (purinergic receptor P2X 5)
- PHOSPHO1 (phosphoethanolamine/phosphocholine phosphatase 1)
- PITX2 (paired like homeodomain 2)
- PLXNB1 (plexin B1)
- PTPRC (protein tyrosine phosphatase receptor type C)
- RAB23 (RAB23, member RAS oncogene family)
- RANBP3L (RAN binding protein 3 like)
- RHOA (ras homolog family member A)
- RYR1 (ryanodine receptor 1)
- SBDS (SBDS ribosome maturation factor)
- SEMA4D (semaphorin 4D)
- SFRP4 (secreted frizzled related protein 4)
- SOX9 (SRY-box transcription factor 9)
- TIFAB (TIFA inhibitor)
- TMEM119 (transmembrane protein 119)
- TP53 (tumor protein p53)
- TRPV4 (transient receptor potential cation channel subfamily V member 4)

GO term: bone development
The process whose specific outcome is the progression of bone over time, from its formation to the mature structure. Bone is the hard skeletal connective tissue consisting of both mineral and cellular components.
Identifier: GO:0060348
Parent terms: is a animal organ development; part of skeletal system development
Child terms with annotated genes: deltoid tuberosity development (2); bone marrow development (5); bone morphogenesis (29); bone maturation (8); bone cell development (4); bone growth (10); mesenchymal cell differentiation involved in bone development (1)
